Organism: Caenorhabditis elegans
Source: WormBase phenotype annotations

Genes whose perturbation gives this phenotype (2):
- osm-3 (Osmotic avoidance abnormal protein 3): (allele) WBPaper00032050
- osm-6 (Intraflagellar transport protein 52 C-terminal domain-containing protein): (allele) WBPaper00032050

Phenotype: male attraction response variant
Males do not respond to small molecules or compounds that have been shown to attract control males. This phenotype is often measured by an increase in reversal frequency or time spent in a specified scoring region
Identifier: WBPhenotype:0002140
Parent terms: is a organism environmental stimulus response variant
